presynaptic active zone membrane
Rattus norvegicus, Gene Ontology annotations

The membrane portion of the presynaptic active zone; it is the site where docking and fusion of synaptic vesicles occurs for the release of neurotransmitters.

Identifier: GO:0048787
Synonyms: active zone plasma membrane; active zone pre-synaptic plasma membrane; active zone presynaptic plasma membrane; pre-synaptic active zone membrane
Parent terms: is a synaptic membrane; part of presynaptic membrane; part of presynaptic active zone
Child terms with annotated genes: extrinsic component of presynaptic active zone membrane (3)
Aspect: cellular component
Evidence codes: EXP inferred from experiment; IBA biological aspect of ancestor; IDA direct assay; IEA electronic annotation; IEP expression pattern; IMP mutant phenotype; ISO sequence orthology

Genes annotated directly (49):
- Nrxn2 (neurexin 2): is active in, IBA
- Gria2 (glutamate ionotropic receptor AMPA type subunit 2): is active in, IDA (part of Schaffer collateral - CA1 synapse) PMID:28057533 | located in, IDA PMID:28057533; IEA
- Syt11 (synaptotagmin 11): is active in, IDA (part of Schaffer collateral - CA1 synapse) PMID:22960622 | located in, IDA (part of hippocampal neuron; part of CA1 field of hippocampus; part of axon terminus) PMID:22960622
- Gria3 (glutamate ionotropic receptor AMPA type subunit 3): is active in, IDA (part of glutamatergic synapse; part of hippocampal formation) PMID:12761821 | located in, IEA
- Cdh10 (cadherin 10): is active in, IDA (part of glutamatergic synapse; part of neocortex) PMID:29030434; IDA (part of GABA-ergic synapse; part of neocortex) PMID:29030434
- Atp2b2 (ATPase plasma membrane Ca2+ transporting 2): is active in, EXP (part of glutamatergic synapse; part of brain) PMID:23622064; EXP (part of GABA-ergic synapse; part of brain) PMID:23622064; IDA (part of glutamatergic synapse; part of brain) PMID:23622064; IDA (part of GABA-ergic synapse; part of brain) PMID:23622064
- Grin1 (glutamate ionotropic receptor NMDA type subunit 1): is active in, IDA (part of hippocampal mossy fiber to CA3 synapse) PMID:23159309
- P2ry4 (pyrimidinergic receptor P2Y4): is active in, IDA (part of hippocampal formation) PMID:16000618; IEP (part of hippocampal formation) PMID:16000618
- Scn8a (sodium voltage-gated channel alpha subunit 8): is active in, IDA (part of parallel fiber to Purkinje cell synapse) PMID:10779552; IDA (part of glutamatergic synapse; part of neocortex) PMID:10779552
- Grin2d (glutamate ionotropic receptor NMDA type subunit 2D): is active in, IDA (part of hippocampal mossy fiber to CA3 synapse) PMID:23159309
- Stx1a (syntaxin 1A): is active in, IDA (part of Schaffer collateral - CA1 synapse) PMID:26903802
- Cacna1a (calcium voltage-gated channel subunit alpha1 A): is active in, IDA (part of hippocampal formation) PMID:22683683; IDA (part of calyx of Held) PMID:25533484; ISO
- Grm8 (glutamate metabotropic receptor 8): is active in, IDA (part of glutamatergic synapse; part of hippocampal formation) PMID:9295396; IDA (part of GABA-ergic synapse; part of hippocampal formation) PMID:9295396
- Gabrb2 (gamma-aminobutyric acid type A receptor subunit beta 2): is active in, IDA (part of GABA-ergic synapse; part of globus pallidus) PMID:15174078; IDA (part of globus pallidus) PMID:15174078
- Grm7 (glutamate metabotropic receptor 7): is active in, IDA (part of glutamatergic synapse; part of cerebral cortex) PMID:12183395; IDA (part of GABA-ergic synapse; part of cerebral cortex) PMID:12183395; IDA (part of hippocampal formation) PMID:35511883; IMP (part of hippocampal formation) PMID:35511883; 2 more
- Vdac1 (voltage-dependent anion channel 1): is active in, EXP (part of brain) PMID:19187093; IDA (part of brain) PMID:19187093; IEP (part of brain) PMID:19187093
- Cacna2d1 (calcium voltage-gated channel auxiliary subunit alpha2delta 1): is active in, IDA (part of glutamatergic synapse; part of spinal cord) PMID:19339603; ISO
- Kcnj8 (potassium inwardly-rectifying channel, subfamily J, member 8): is active in, IDA (part of glutamatergic synapse; part of hippocampal formation) PMID:17883401
- P2rx1 (purinergic receptor P2X 1): is active in, IDA (part of hippocampal formation) PMID:16000618; IEP (part of hippocampal formation) PMID:16000618
- Ntm (neurotrimin): is active in, IDA (part of hippocampal mossy fiber to CA3 synapse) PMID:12373100; IDA (part of cerebellum) PMID:12373100; IBA
- Napb (NSF attachment protein beta): is active in, IDA (part of cerebellum) PMID:11718992
- Grm4 (glutamate metabotropic receptor 4): is active in, ISO | located in, IDA PMID:11906782
- Stx11 (syntaxin 11): is active in, IBA
- Gpm6a (glycoprotein m6a): is active in, EXP (part of glutamatergic synapse; part of brain) PMID:23622064; IDA (part of glutamatergic synapse; part of brain) PMID:23622064
- Kcnma1 (potassium calcium-activated channel subfamily M alpha 1): is active in, IDA (part of glutamatergic synapse; part of hippocampal formation) PMID:11739569 | located in, IDA PMID:11739569
- Grin2b (glutamate ionotropic receptor NMDA type subunit 2B): is active in, IDA (part of hippocampal mossy fiber to CA3 synapse) PMID:23159309
- Atp2b1 (ATPase plasma membrane Ca2+ transporting 1): is active in, EXP (part of glutamatergic synapse; part of brain) PMID:23622064; EXP (part of GABA-ergic synapse; part of brain) PMID:23622064; IDA (part of glutamatergic synapse; part of brain) PMID:23622064; IDA (part of GABA-ergic synapse; part of brain) PMID:23622064
- Grin3b (glutamate ionotropic receptor NMDA type subunit 3B): is active in, IDA (part of hippocampal mossy fiber to CA3 synapse) PMID:23159309
- Gria1 (glutamate ionotropic receptor AMPA type subunit 1): is active in, IDA (part of glutamatergic synapse; part of striatum) PMID:15610164 | located in, IEA
- P2ry2 (purinergic receptor P2Y2): is active in, IDA (part of hippocampal formation) PMID:16000618; IEP (part of hippocampal formation) PMID:16000618
- Snap91 (synaptosome associated protein 91): located in, IDA PMID:15558718
- Nptn (neuroplastin): is active in, EXP (part of glutamatergic synapse; part of brain) PMID:23622064; EXP (part of GABA-ergic synapse; part of brain) PMID:23622064; IDA (part of glutamatergic synapse; part of brain) PMID:23622064; IDA (part of GABA-ergic synapse; part of brain) PMID:23622064
- Napa (NSF attachment protein alpha): is active in, IDA (part of neuromuscular junction) PMID:11718992; IDA (part of brain) PMID:11718992
- Gabra2 (gamma-aminobutyric acid type A receptor subunit alpha 2): is active in, IDA (part of GABA-ergic synapse; part of hippocampal formation) PMID:11168550
- Kctd12b (potassium channel tetramerization domain containing 12b): is active in, IBA; IEA
- Gria4 (glutamate ionotropic receptor AMPA type subunit 4): is active in, IDA (part of glutamatergic synapse; part of striatum) PMID:15610164 | located in, IEA
- Canx (calnexin): is active in, EXP (part of glutamatergic synapse; part of brain) PMID:23622064; IDA (part of glutamatergic synapse; part of brain) PMID:23622064
- Gabra3 (gamma-aminobutyric acid type A receptor subunit alpha 3): is active in, IDA (part of GABA-ergic synapse; part of hypothalamus) PMID:12732237
- Stx2 (syntaxin 2): is active in, IBA
- Lrfn3 (leucine rich repeat and fibronectin type III domain containing 3): is active in, IDA (part of cerebellum) PMID:18227064; IDA (part of olfactory bulb) PMID:18227064; IDA (part of hippocampal formation) PMID:18227064; IBA
- Atp2b4 (ATPase plasma membrane Ca2+ transporting 4): is active in, EXP (part of glutamatergic synapse; part of brain) PMID:23622064; IDA (part of glutamatergic synapse; part of brain) PMID:23622064
- Otof (otoferlin): is active in, IBA | located in, ISO
- Ntng1 (netrin G1): is active in, ISO | located in, IEA
- P2ry1 (purinergic receptor P2Y1): is active in, IDA (part of hippocampal formation) PMID:16000618; IEP (part of hippocampal formation) PMID:16000618
- Adra2a (adrenoceptor alpha 2A): is active in, IDA (part of glutamatergic synapse; part of hippocampal formation) PMID:9596526; IDA (part of GABA-ergic synapse; part of hippocampal formation) PMID:9596526
- P2rx2 (purinergic receptor P2X 2): is active in, IDA (part of hippocampal formation) PMID:16000618; IEP (part of hippocampal formation) PMID:16000618
- Ntng2 (netrin G2): is active in, ISO | located in, IEA
- Flot2 (flotillin 2): is active in, EXP (part of glutamatergic synapse; part of brain) PMID:23622064; IDA (part of glutamatergic synapse; part of brain) PMID:23622064
- Gabrb1 (gamma-aminobutyric acid type A receptor subunit beta1): is active in, IDA (part of GABA-ergic synapse; part of globus pallidus) PMID:15174078

Genes annotated directly: is active in, ISO (12):
Afdn Apba1 Cacna1d Cacna1h Cacna2d2 Celsr3 Cntnap2 Itga3 Lpar2 Nrg1 Ryk Tenm3

Genes annotated directly: is active in, IBA; ISO (5):
- Kctd12 (potassium channel tetramerization domain containing 12)
- Kctd8 (potassium channel tetramerization domain containing 8)
- Nrxn1 (neurexin 1)
- Nrxn3 (neurexin 3)
- Stx1b (syntaxin 1B)

Genes annotated directly: is active in, IEA; ISO (5):
- Hcn1 (hyperpolarization-activated cyclic nucleotide-gated potassium channel 1)
- Fzd3 (frizzled class receptor 3)
- Cplx3 (complexin 3)
- Nectin1 (nectin cell adhesion molecule 1)
- Cacna2d3 (calcium voltage-gated channel auxiliary subunit alpha2delta 3)

Further genes annotated to more specific terms (3):
- Dgki (diacylglycerol kinase, iota)
- Phb1 (prohibitin 1)
- Rims1 (regulating synaptic membrane exocytosis 1)
